Organism: Homo sapiens
Source: DSigDB
Evidence: kinase inhibitor profiling, Roche panel

Targets (15):
- ABL1 (ABL proto-oncogene 1, non-receptor tyrosine kinase): Ki 1.99526 nM
- AURKA (aurora kinase A): Ki 1.99526 nM
- AURKB (aurora kinase B): Ki 1.0 nM
- CSF1R (colony stimulating factor 1 receptor): Ki 3.98107 nM
- FLT1 (fms related receptor tyrosine kinase 1): Ki 6.30957 nM
- FLT3 (fms related receptor tyrosine kinase 3): Ki 10.0 nM
- KDR (kinase insert domain receptor): Ki 1.25893 nM
- LCK (LCK proto-oncogene, Src family tyrosine kinase): Ki 1.58489 nM
- MET (MET proto-oncogene, receptor tyrosine kinase): Ki 3.98107 nM
- NTRK2 (neurotrophic receptor tyrosine kinase 2): Ki 10.0 nM
- NTRK3 (neurotrophic receptor tyrosine kinase 3): Ki 7.94328 nM
- PDGFRA (platelet derived growth factor receptor alpha): Ki 1.58489 nM
- PDGFRB (platelet derived growth factor receptor beta): Ki 0.501187 nM
- RET (ret proto-oncogene): Ki 1.0 nM
- TNK2 (tyrosine kinase non receptor 2): Ki 12.5893 nM

Compound: Kinome_406
